# deacetylase activity

Organism: Mus musculus
Source: miEAA, miRPathDB GO Molecular function mature

microRNAs (1):
- mmu-miR-2861
